# autosomal recessive nonsyndromic deafness 26

Organism: Homo sapiens
Source: Rat Genome Database disease ontology annotations
Evidence codes: EXP inferred from experiment; IAGP association of genotype and phenotype

An autosomal recessive nonsyndromic deafness that has material basis in homozygous mutation in the GAB1 gene on chromosome 4q31.

Genes annotated directly (1):
- GAB1 (GRB2 associated binding protein 1): EXP from CTD; IAGP from OMIM

Identifier: DOID:0110484
Synonyms: autosomal recessive deafness 26; AUTOSOMAL RECESSIVE NONSYNDROMIC HEARING LOSS 26; DFNB26
Parent terms: is a autosomal recessive nonsyndromic deafness
